Organism: Mus musculus
Source: Alliance of Genome Resources curated wild-type expression
Aspect: anatomical structure

Genes expressed here (5):
- Cradd (CASP2 and RIPK1 domain containing adaptor with death domain): (TS17, knock-in reporter) PMID:15865046
- Mtus2 (microtubule associated tumor suppressor candidate 2): (TS17, RNA in situ) PMID:19806667
- Pitx2 (paired-like homeodomain transcription factor 2): (TS16, RNA in situ) PMID:11180966; (TS17, RNA in situ) PMID:12397115
- Robo2 (roundabout guidance receptor 2): (TS17, RNA in situ) PMID:20941780
- Tbx20 (T-box 20): (TS17, RNA in situ) PMID:10940636

Further genes annotated to more specific terms (5):
Smpx Tmsb4x Nppa Tll1 Cybb

Structure: common atrial chamber left part
Identifier: EMAPA:16813
Parent terms: part of common atrial chamber
Child terms with annotated genes: common atrial chamber left part endocardial lining (2); left auricular region (2); common atrial chamber left part cardiac muscle (2)
